adenylate cyclase activator activity
Canis lupus familiaris, Gene Ontology annotations

Binds to and increases the activity of adenylate cyclase.

Identifier: GO:0010856
Parent terms: is a cyclase activator activity; is a adenylate cyclase regulator activity
Aspect: molecular function
Evidence codes: IEA electronic annotation; ISS sequence or structural similarity

Genes annotated directly (2):
- RAF1 (Raf-1 proto-oncogene, serine/threonine kinase): enables, IEA
- GNAS (GNAS complex locus): enables, IEA; ISS
